# protein localization to site of double-strand break

Organism: Drosophila melanogaster
Source: Gene Ontology annotations
Aspect: biological process
Evidence codes: IBA biological aspect of ancestor

Any process in which a protein is transported to, or maintained at, a region of a chromosome at which a DNA double-strand break has occurred.

Genes annotated directly (1):
- barc (barricade): involved in, IBA

Identifier: GO:1990166
Synonyms: protein localisation to site of double-strand break; protein localization to double-strand break site; protein localization to site of DSB
Parent terms: is a protein localization to chromosome
